TG(18:4(6Z,9Z,12Z,15Z)/20:4(8Z,11Z,14Z,17Z)/20:4(8Z,11Z,14Z,17Z))
Homo sapiens, Harmonizome dataset HMDB Metabolites of Enzymes

Link: http://www.hmdb.ca/metabolites/HMDB55508
Set type: metabolite
Association: protein-metabolite associations by manual literature curation
Measurement: association by literature curation

Genes (34):
- APOA1 (apolipoprotein A1)
- APOA4 (apolipoprotein A4)
- APOA5 (apolipoprotein A5)
- APOB (apolipoprotein B)
- APOC3 (apolipoprotein C3)
- APOE (apolipoprotein E)
- CD36 (CD36 molecule (CD36 blood group))
- CEL (carboxyl ester lipase)
- CES1 (carboxylesterase 1)
- CETP (cholesteryl ester transfer protein)
- CPT1A (carnitine palmitoyltransferase 1A)
- CPT1B (carnitine palmitoyltransferase 1B)
- CPT2 (carnitine palmitoyltransferase 2)
- DGAT1 (diacylglycerol O-acyltransferase 1)
- DGAT2 (diacylglycerol O-acyltransferase 2)
- LIPA (lipase A, lysosomal acid type)
- LIPC (lipase C, hepatic type)
- LIPE (lipase E, hormone sensitive type)
- LIPF (lipase F, gastric type)
- LIPG (lipase G, endothelial type)
- LPL (lipoprotein lipase)
- MGLL (monoglyceride lipase)
- MOGAT1 (monoacylglycerol O-acyltransferase 1)
- MOGAT2 (monoacylglycerol O-acyltransferase 2)
- MOGAT3 (monoacylglycerol O-acyltransferase 3)
- MTTP (microsomal triglyceride transfer protein)
- P4HB (prolyl 4-hydroxylase subunit beta)
- PLB1 (phospholipase B1)
- PNLIP (pancreatic lipase)
- PNLIPRP1 (pancreatic lipase related protein 1)
- PNLIPRP2 (pancreatic lipase related protein 2 (gene/pseudogene))
- PNPLA3 (patatin like domain 3, 1-acylglycerol-3-phosphate O-acyltransferase)
- PNPLA4 (patatin like domain 4, phospholipase and triacylglycerol lipase)
- SLC27A1 (solute carrier family 27 member 1)
